Gene set: sox2
Species: Homo sapiens
Database: Harmonizome dataset GeneRIF Biological Term Annotations
Description: SRY (sex determining region Y)-box 2. This intronless gene encodes a member of the SRY-related HMG-box (SOX) family of transcription factors involved in the regulation of embryonic development and in the determination of cell fate. The product of this gene is required for stem-cell maintenance in the central nervous system, and also regulates gene expression in the stomach. Mutations in this gene have been associated with optic nerve hypoplasia and with syndromic microphthalmia, a severe form of structural eye malformation. This gene lies within an intron of another gene called SOX2 overlapping transcript (SOX2OT). [provided by RefSeq, Jul 2008] (NCBI Entrez Gene Database, 6657)
Set type: biological term
Association: gene-biological term associations from literature-supported statements describing functions of genes
Measurement: association by literature curation

Genes (119):
- BCL2L2 (BCL2 like 2)
- CD44 (CD44 molecule (IN blood group))
- SOX3 (SRY-box transcription factor 3)
- NANOG (Nanog homeobox)
- ELF4 (E74 like ETS transcription factor 4)
- CCND1 (cyclin D1)
- MAP4K4 (mitogen-activated protein kinase kinase kinase kinase 4)
- SETD7 (SET domain containing 7, histone lysine methyltransferase)
- SOX1 (SRY-box transcription factor 1)
- FOXO1 (forkhead box O1)
- ITGA6 (integrin subunit alpha 6)
- EED (embryonic ectoderm development)
- SOX8 (SRY-box transcription factor 8)
- S100B (S100 calcium binding protein B)
- BMP4 (bone morphogenetic protein 4)
- NTRK3 (neurotrophic receptor tyrosine kinase 3)
- HESX1 (HESX homeobox 1)
- NES (nestin)
- FOXA1 (forkhead box A1)
- PLK1 (polo like kinase 1)
- SMAD1 (SMAD family member 1)
- NOTCH1 (notch receptor 1)
- ABCG2 (ATP binding cassette subfamily G member 2 (JR blood group))
- PAX6 (paired box 6)
- CARM1 (coactivator associated arginine methyltransferase 1)
- ESR1 (estrogen receptor 1)
- MMP2 (matrix metallopeptidase 2)
- ID4 (inhibitor of DNA binding 4)
- STAT3 (signal transducer and activator of transcription 3)
- SLC22A2 (solute carrier family 22 member 2)
- RHOA (ras homolog family member A)
- CDX2 (caudal type homeobox 2)
- MITF (melanocyte inducing transcription factor)
- PARP1 (poly(ADP-ribose) polymerase 1)
- MYC (MYC proto-oncogene, bHLH transcription factor)
- POU2F1 (POU class 2 homeobox 1)
- SALL4 (spalt like transcription factor 4)
- SEMA6A (semaphorin 6A)
- ALDH1A1 (aldehyde dehydrogenase 1 family member A1)
- SOX11 (SRY-box transcription factor 11)
- MMP3 (matrix metallopeptidase 3)
- MIR378A (microRNA 378a)
- AKT1 (AKT serine/threonine kinase 1)
- CCNE1 (cyclin E1)
- MIR126 (microRNA 126)
- PLAUR (plasminogen activator, urokinase receptor)
- GJA1 (gap junction protein alpha 1)
- CTNNB1 (catenin beta 1)
- LIN28A (lin-28 RNA binding posttranscriptional regulator A)
- FGFR1 (fibroblast growth factor receptor 1)
- AR (androgen receptor)
- LHX3 (LIM homeobox 3)
- BMI1 (BMI1 proto-oncogene, polycomb ring finger)
- SNAI2 (snail family transcriptional repressor 2)
- TP63 (tumor protein p63)
- JAG1 (jagged canonical Notch ligand 1)
- SMAD2 (SMAD family member 2)
- EGFR (epidermal growth factor receptor)
- SMAD3 (SMAD family member 3)
- PTN (pleiotrophin)
- POU5F1 (POU class 5 homeobox 1)
- MET (MET proto-oncogene, receptor tyrosine kinase)
- CEACAM1 (CEA cell adhesion molecule 1)
- ENG (endoglin)
- MIR145 (microRNA 145)
- KLF4 (KLF transcription factor 4)
- AMELX (amelogenin X-linked)
- DAZL (deleted in azoospermia like)
- VSX2 (visual system homeobox 2)
- YBX1 (Y-box binding protein 1)
- SOX4 (SRY-box transcription factor 4)
- TWIST1 (twist family bHLH transcription factor 1)
- IGF1R (insulin like growth factor 1 receptor)
- KDM1A (lysine demethylase 1A)
- VIM (vimentin)
- SOX17 (SRY-box transcription factor 17)
- SS18 (SS18 subunit of BAF chromatin remodeling complex)
- MIR21 (microRNA 21)
- PROM1 (prominin 1)
- RCOR2 (REST corepressor 2)
- BRAF (B-Raf proto-oncogene, serine/threonine kinase)
- LHX2 (LIM homeobox 2)
- MIR200C (microRNA 200c)
- SRRD (SRR1 domain containing)
- MIR142 (microRNA 142)
- ID1 (inhibitor of DNA binding 1)
- IL6 (interleukin 6)
- SLC22A1 (solute carrier family 22 member 1)
- JUN (Jun proto-oncogene, AP-1 transcription factor subunit)
- SOX21 (SRY-box transcription factor 21)
- MUC5AC (mucin 5AC, oligomeric mucus/gel-forming)
- MIR638 (microRNA 638)
- HIF1A (hypoxia inducible factor 1 subunit alpha)
- FLI1 (Fli-1 proto-oncogene, ETS transcription factor)
- CTSB (cathepsin B)
- PDPN (podoplanin)
- FGF4 (fibroblast growth factor 4)
- SOX2 (SRY-box transcription factor 2)
- RMST (rhabdomyosarcoma 2 associated transcript)
- CDX1 (caudal type homeobox 1)
- TP53 (tumor protein p53)
- EWSR1 (EWS RNA binding protein 1)
- ASXL1 (ASXL transcriptional regulator 1)
- MIR140 (microRNA 140)
- ZNF274 (zinc finger protein 274)
- ASCL1 (achaete-scute family bHLH transcription factor 1)
- SRY (sex determining region Y)
- DKK1 (dickkopf Wnt signaling pathway inhibitor 1)
- SMAD5 (SMAD family member 5)
- BMP2 (bone morphogenetic protein 2)
- SOX9 (SRY-box transcription factor 9)
- SHH (sonic hedgehog signaling molecule)
- TERT (telomerase reverse transcriptase)
- SSX1 (SSX family member 1)
- OTX2 (orthodenticle homeobox 2)
- H3-4 (H3.4 histone, cluster member)
- PRKCI (protein kinase C iota)
- MAS1 (MAS1 proto-oncogene, G protein-coupled receptor)
- MIRLET7A1 (microRNA let-7a-1)
